GO term: atrioventricular canal morphogenesis
Species: Gallus gallus
Database: Gene Ontology annotations
Description: The developmental process by which an atrioventricular canal is generated and organized.
Identifier: GO:1905222
Synonyms: atrial canal morphogenesis; atrio-ventricular canal morphogenesis; AV canal morphogenesis; AVC morphogenesis
Parent terms: is a anatomical structure morphogenesis; part of atrioventricular canal development
Aspect: biological process
Evidence codes: IEA electronic annotation

Genes annotated directly (3):
- BMP2 (bone morphogenetic protein 2): involved in, IEA
- TBX2 (T-box transcription factor 2): involved in, IEA
- TBX3 (T-box transcription factor 3): involved in, IEA
